# Norovirus Hu/GII/20477/2010/VNM protein p48 (gene: POL)

Organism: Homo sapiens
Source: Enrichr library Virus-Host PPI P-HIPSTer 2020
Set type: human proteins that interact, or are predicted to interact, with a virus or viral protein
Resource: http://phipster.org/

Genes (46):
- CD8A (CD8 subunit alpha)
- YLPM1 (YLP motif containing 1)
- FMNL1 (formin like 1)
- SRPK2 (SRSF protein kinase 2)
- NPM1 (nucleophosmin 1)
- EVL (Enah/Vasp-like)
- BRCA1 (BRCA1 DNA repair associated)
- PDE4D (phosphodiesterase 4D)
- DAAM1 (dishevelled associated activator of morphogenesis 1)
- GRB2 (growth factor receptor bound protein 2)
- EGFR (epidermal growth factor receptor)
- ESR1 (estrogen receptor 1)
- VARS1 (valyl-tRNA synthetase 1)
- ARHGEF4 (Rho guanine nucleotide exchange factor 4)
- TRIM28 (tripartite motif containing 28)
- STAT3 (signal transducer and activator of transcription 3)
- MEX3C (mex-3 RNA binding family member C)
- SNRPE (small nuclear ribonucleoprotein polypeptide E)
- FASLG (Fas ligand)
- DIAPH1 (diaphanous related formin 1)
- ENAH (ENAH actin regulator)
- MSN (moesin)
- LILRB1 (leukocyte immunoglobulin like receptor B1)
- FN1 (fibronectin 1)
- HSPA5 (heat shock protein family A (Hsp70) member 5)
- TRIB3 (tribbles pseudokinase 3)
- PFAS (phosphoribosylformylglycinamidine synthase)
- WASF1 (WASP family member 1)
- FBXO11 (F-box protein 11)
- TARS1 (threonyl-tRNA synthetase 1)
- HSP90AA1 (heat shock protein 90 alpha family class A member 1)
- GSK3B (glycogen synthase kinase 3 beta)
- CTNNB1 (catenin beta 1)
- DOT1L (DOT1 like histone lysine methyltransferase)
- VCAM1 (vascular cell adhesion molecule 1)
- ELAVL1 (ELAV like RNA binding protein 1)
- STAT1 (signal transducer and activator of transcription 1)
- BAG3 (BAG cochaperone 3)
- EZR (ezrin)
- HSP90AB1 (heat shock protein 90 alpha family class B member 1)
- ITGA4 (integrin subunit alpha 4)
- SRC (SRC proto-oncogene, non-receptor tyrosine kinase)
- SUMO2 (small ubiquitin like modifier 2)
- APP (amyloid beta precursor protein)
- B2M (beta-2-microglobulin)
- ARHGEF11 (Rho guanine nucleotide exchange factor 11)
